resistance to chemicals: decreased (hydroxyurea) (part 2 of 3)
Saccharomyces cerevisiae S288C, Saccharomyces Genome Database phenotype annotations

Parent terms: is a resistance to chemicals: decreased

Genes whose perturbation gives this phenotype, continued:
- KAR2: reduction of function, systematic mutation set PMID:23390603
- KAR3: null, systematic mutation set, weak sensitivity PMID:14661025; null, systematic mutation set PMID:15239834; null, classical genetics PMID:17158920; 2 more
- KAR9: overexpression, systematic mutation set PMID:27551064
- KEX2: null, systematic mutation set PMID:21179023
- KIN4 (putative serine/threonine protein kinase KIN4): null, heterozygous diploid, systematic mutation set PMID:14718172
- KIP2: overexpression, systematic mutation set, exacerbates toxicity PMID:27693355
- KRE28: null, systematic mutation set PMID:15239834
- KTI12: null, systematic mutation set PMID:21179023
- LAS17: conditional, systematic mutation set PMID:23390603; repressible, classical genetics, auxin (2mM) PMID:35768435
- LCB2: conditional, systematic mutation set PMID:23390603
- LCD1: reduction of function, systematic mutation set PMID:23390603
- LCL3: overexpression, systematic mutation set, exacerbates toxicity PMID:27693355
- LDB19: null, systematic mutation set PMID:21179023
- LEO1: null, systematic mutation set PMID:21179023
- LEU5: overexpression, classical genetics PMID:18617996
- LGE1: null, systematic mutation set PMID:15239834; null, classical genetics PMID:18069899; null, systematic mutation set PMID:21179023
- LOC1: null, systematic mutation set, weak sensitivity PMID:14661025
- LSM1 (Lsm1p): null, systematic mutation set, weak sensitivity PMID:14661025; null, systematic mutation set PMID:15239834; null, homozygous diploid, systematic mutation set, moderate growth defect PMID:16729036; 1 more
- LSM6: null, systematic mutation set, moderate sensitivity PMID:14661025; null, systematic mutation set PMID:15239834; null, homozygous diploid, systematic mutation set, moderate growth defect PMID:16729036
- LSM8: reduction of function, systematic mutation set PMID:23390603
- LST4: null, systematic mutation set PMID:15239834; null, classical genetics PMID:17606896
- LST7: null, systematic mutation set PMID:15239834; null, classical genetics PMID:17606896
- LST8: conditional, systematic mutation set PMID:23390603
- MAC1: null, homozygous diploid, systematic mutation set, moderate growth defect PMID:16729036; null, classical genetics, <10% growth relative to untreated cells PMID:18056469
- MAD1: null, classical genetics, increased sensitivity to hydroxurea (HU) relative to wt; 0.005% oleate partially protects the null f PMID:32205408
- MAK3: null, systematic mutation set PMID:21179023
- MAP1: null, systematic mutation set PMID:15239834
- MAS1: reduction of function, systematic mutation set PMID:23390603
- MCD1 (kleisin alpha): conditional, classical genetics, semi-permissive temperature (31°C), growth is almost completely abolished on plates supplemented with hydroxyurea, a replication fork st PMID:34897432
- MCK1: null, systematic mutation set PMID:15239834; reduction of function, systematic mutation set PMID:34663920
- MCM10: reduction of function, classical genetics PMID:16782870; reduction of function, classical genetics PMID:19081065
- MCM21: null, heterozygous diploid PMID:18245329
- MCM4: reduction of function, classical genetics PMID:20054399
- MCM7: conditional, systematic mutation set PMID:23390603
- MDM20: null, classical genetics PMID:12783868; null, systematic mutation set, moderate sensitivity PMID:14661025; null, systematic mutation set PMID:15239834; 1 more
- MEC1: null, classical genetics PMID:16219777; reduction of function, classical genetics PMID:18677117; conditional, classical genetics PMID:23934994; 4 more
- MEC3: null, systematic mutation set, moderate sensitivity PMID:14661025
- MED1: null, systematic mutation set PMID:21179023
- MED4: conditional, systematic mutation set PMID:23390603
- MEH1: null, systematic mutation set PMID:21179023
- MET18: null, systematic mutation set, moderate sensitivity PMID:14661025; null, systematic mutation set PMID:15239834; null, classical genetics PMID:17158920; 1 more
- MFT1: null, classical genetics, sensitive to hydroxyurea relative to wt, but not as sensitive as a dun1-Δ; the mft1-Δ ddc1-Δ double  PMID:38283148
- MGA2: null, systematic mutation set PMID:21179023
- MGE1: reduction of function, systematic mutation set PMID:23390603
- MGS1: overexpression, classical genetics PMID:11459965
- MHP1 (Mhp1p): overexpression, systematic mutation set, exacerbates toxicity PMID:27693355
- MIF2 (Mif2p): overexpression, systematic mutation set PMID:27551064; conditional, classical genetics, permissive temperature (30°C) PMID:36736323
- MIG3: overexpression, classical genetics PMID:18617996
- MKK1 (mitogen-activated protein kinase kinase MKK1): activation, classical genetics PMID:21143561
- MKS1: null, systematic mutation set PMID:15239834; overexpression, systematic mutation set PMID:27551064
- MME1: null, systematic mutation set, weak sensitivity PMID:14661025
- MMS1: null, systematic mutation set, moderate sensitivity PMID:14661025; null, systematic mutation set PMID:15239834; null, systematic mutation set PMID:21179023
- MMS2: null, systematic mutation set, weak sensitivity PMID:14661025; null, systematic mutation set PMID:21179023
- MMS21: reduction of function, classical genetics PMID:19995966
- MMS22 (Mms22p): null, systematic mutation set, moderate sensitivity PMID:14661025; null, systematic mutation set PMID:15239834; null, homozygous diploid, systematic mutation set, moderate growth defect PMID:16729036; 2 more
- MMS4: null, systematic mutation set, moderate sensitivity PMID:14661025; null, systematic mutation set PMID:15239834; null, classical genetics PMID:17158920; 2 more
- MNN10: overexpression, classical genetics PMID:18617996
- MNN4: overexpression, systematic mutation set, exacerbates toxicity PMID:27693355
- MOB2: conditional, systematic mutation set PMID:23390603
- MOG1: null, systematic mutation set PMID:21179023; null, classical genetics PMID:30249596
- MON2: null, systematic mutation set PMID:21179023
- MOT2 (CCR4-NOT core ubiquitin-protein ligase subunit MOT2): null, classical genetics PMID:16275785
- MOT3: overexpression, systematic mutation set, exacerbates toxicity PMID:27693355
- MPH1: overexpression, systematic mutation set PMID:27551064; overexpression, classical genetics PMID:27585847
- MPS3: conditional, systematic mutation set PMID:23390603
- MRC1: null, systematic mutation set, weak sensitivity PMID:14661025; null, systematic mutation set PMID:15239834; null, classical genetics PMID:16219777; 1 more
- MRE11: null, systematic mutation set, strong sensitivity PMID:14661025; null, systematic mutation set PMID:15239834; null, classical genetics PMID:16143598; 4 more
- MRN1: overexpression, systematic mutation set, exacerbates toxicity PMID:27693355
- MRP20: null, systematic mutation set PMID:15239834
- MRPL13: null, systematic mutation set, weak sensitivity PMID:14661025
- MRPL16: null, homozygous diploid, competitive growth PMID:16738548
- MRPL20: null, homozygous diploid, systematic mutation set, moderate growth defect PMID:16729036
- MRPL27: null, homozygous diploid, systematic mutation set, moderate growth defect PMID:16729036
- MRS3: overexpression, systematic mutation set, exacerbates toxicity PMID:27693355
- MRX14: null, systematic mutation set PMID:15239834
- MRX16 (Mrx16p): overexpression, systematic mutation set, exacerbates toxicity PMID:27693355
- MSC1: null, classical genetics, increased sensitivity to HU relative to wt PMID:39021806
- MSH4 (MutS family protein MSH4): null, systematic mutation set PMID:21179023
- MSN1: overexpression, systematic mutation set, exacerbates toxicity PMID:27693355
- MSN4: reduction of function, systematic mutation set PMID:34663920
- MSN5: overexpression, systematic mutation set, exacerbates toxicity PMID:27693355
- MTG1: null, systematic mutation set PMID:15239834
- MTM1: null, systematic mutation set PMID:15239834
- MTQ2: null, classical genetics PMID:17158920
- MUD2: null, systematic mutation set PMID:15239834
- MUM2: null, systematic mutation set PMID:21179023
- MUP1 (Mup1p): null, systematic mutation set PMID:15239834
- MUS81: null, systematic mutation set, weak sensitivity PMID:14661025; null, systematic mutation set PMID:15239834; null, homozygous diploid, systematic mutation set, moderate growth defect PMID:16729036; 3 more
- MVD1: conditional, systematic mutation set PMID:23390603
- MYO2: overexpression, systematic mutation set, exacerbates toxicity PMID:27693355
- NAM8: overexpression, systematic mutation set, exacerbates toxicity PMID:27693355
- NAT1: null, classical genetics PMID:10454593; overexpression, classical genetics, substantially impaired growth relative to wildtype PMID:10454593
- NAT2: reduction of function, systematic mutation set PMID:23390603
- NAT3: null, classical genetics PMID:12783868; null, systematic mutation set, weak sensitivity PMID:14661025; null, systematic mutation set PMID:15239834; 1 more
- NBP2: null, systematic mutation set PMID:15239834
- NCL1: null, systematic mutation set PMID:21179023
- NDC1: overexpression, systematic mutation set, exacerbates toxicity PMID:27693355
- NDC80: conditional, classical genetics PMID:22908312
- NDT80: overexpression, systematic mutation set, exacerbates toxicity PMID:27693355
- NEM1: null, systematic mutation set PMID:15239834
- NEW1: null, systematic mutation set PMID:21179023
- NFI1: overexpression, systematic mutation set, exacerbates toxicity PMID:27693355
- NGG1: null, classical genetics PMID:20190278
- NHX1: null, homozygous diploid, competitive growth PMID:16738548
- NNF2: null, classical genetics PMID:16467477; null, systematic mutation set PMID:21179023
- NOC2: overexpression, systematic mutation set, exacerbates toxicity PMID:27693355
- NOC3: reduction of function, systematic mutation set PMID:23390603
- NOP14: reduction of function, systematic mutation set PMID:23390603
- NOT3: null, classical genetics PMID:16275785
- NOT5: null, classical genetics PMID:16275785
- NPA3: conditional, classical genetics, permissive temperature (30°C), increased susceptibility to genotoxic agent hydroxyurea PMID:39642114
- NPL3: null, systematic mutation set PMID:15239834; null, systematic mutation set PMID:24240235
- NPL6: null, systematic mutation set PMID:15239834
- NPR3: null, classical genetics PMID:18069899
- NPT1: null, systematic mutation set PMID:21179023
- NSE1: conditional, systematic mutation set PMID:23390603; reduction of function, classical genetics PMID:29119272
- NSE4: conditional, systematic mutation set PMID:23390603
- NSL1: null, heterozygous diploid, systematic mutation set PMID:14718172
- NTO1: null, systematic mutation set PMID:21179023
- NUG1: reduction of function, systematic mutation set PMID:23390603
- NUP120: null, systematic mutation set PMID:15239834; null, homozygous diploid, systematic mutation set, moderate growth defect PMID:16729036
- NUP133: null, systematic mutation set PMID:15239834
- NUP145: overexpression, systematic mutation set PMID:27551064
- NUP157: overexpression, systematic mutation set PMID:27551064
- NUP159: reduction of function, systematic mutation set PMID:23390603
- NUP60 (FG-nucleoporin NUP60): null, systematic mutation set PMID:15239834
- NUP84: null, systematic mutation set, moderate sensitivity PMID:14661025; null, systematic mutation set PMID:15239834
- NUT1 (Nut1p): null, classical genetics PMID:19057509
- NVJ2: null, systematic mutation set PMID:21179023; reduction of function, systematic mutation set PMID:34663920
- OCA1: null, systematic mutation set PMID:21179023
- OPI7: null, systematic mutation set PMID:21179023
- OPI9: null, systematic mutation set, weak sensitivity PMID:14661025; null, homozygous diploid, systematic mutation set, strong growth defect PMID:16729036
- ORC1: reduction of function, classical genetics, mild growth defect relative to wt PMID:37020028; reduction of function, classical genetics, slower growth relative to wt PMID:37020028
- ORC2: conditional, systematic mutation set PMID:23390603
- ORC4: reduction of function, classical genetics PMID:29036220; unspecified, classical genetics, slight increase in HU sensitivity, indicative of an activated S-phase checkpoint PMID:33397927
- OSW7: null, systematic mutation set, strong sensitivity PMID:14661025; null, systematic mutation set PMID:15239834; null, homozygous diploid, systematic mutation set, strong growth defect PMID:16729036; 1 more
- PAA1: null, classical genetics PMID:15723835
- PAC10: null, systematic mutation set PMID:15239834
- PAF1: null, classical genetics PMID:12395202; null, homozygous diploid, systematic mutation set, moderate growth defect PMID:16729036
- PAP1 (polynucleotide adenylyltransferase PAP1): overexpression, systematic mutation set, exacerbates toxicity PMID:27693355
- PAP2: null, classical genetics PMID:12665575; null, classical genetics PMID:17983848
- PAT1: null, systematic mutation set, moderate sensitivity PMID:14661025; null, homozygous diploid, systematic mutation set, strong growth defect PMID:16729036; null, homozygous diploid, competitive growth PMID:16738548; 1 more
- PBP1: null, systematic mutation set PMID:21179023
- PCM1: reduction of function, systematic mutation set PMID:23390603
- PDB1 (pyruvate dehydrogenase (acetyl-transferring) subunit E1 beta): null, systematic mutation set PMID:15239834
- PDE2: overexpression, systematic mutation set, exacerbates toxicity PMID:27693355
- PDX3: null, systematic mutation set PMID:15239834
- PEP12: null, systematic mutation set, weak sensitivity PMID:14661025; null, systematic mutation set PMID:15239834; null, homozygous diploid, competitive growth PMID:16738548
- PEP7: null, systematic mutation set PMID:15239834; null, homozygous diploid, competitive growth PMID:16738548
- PEP8: null, systematic mutation set PMID:21179023
- PER1: null, systematic mutation set PMID:21179023
- PET111: null, homozygous diploid, competitive growth PMID:16738548
- PET9: overexpression, classical genetics, one extra copy of PET9 sensitizes cells to treatment with hydroxyurea PMID:42045445
- PFD1: null, systematic mutation set PMID:15239834
- PFU1: overexpression, systematic mutation set, exacerbates toxicity PMID:27693355
- PGD1: null, systematic mutation set PMID:15239834; null, homozygous diploid, systematic mutation set, moderate growth defect PMID:16729036
- PGI1: overexpression, systematic mutation set, exacerbates toxicity PMID:27693355
- PHD1: overexpression, systematic mutation set PMID:27551064
- PHO80: null, systematic mutation set, weak sensitivity PMID:14661025; null, systematic mutation set PMID:15239834
- PHO85: null, systematic mutation set PMID:15239834; null, classical genetics PMID:17158920
- PIF1: overexpression, classical genetics PMID:19704012; overexpression, systematic mutation set PMID:27551064; overexpression, classical genetics PMID:27585847
- PKH1: null, systematic mutation set PMID:21179023
- PKH3: null, systematic mutation set PMID:21179023
- PLC1: null, systematic mutation set PMID:15239834; null, homozygous diploid, systematic mutation set, moderate growth defect PMID:16729036
- PMA1: reduction of function, systematic mutation set PMID:23390603
- PMR1: null, systematic mutation set PMID:15239834; null, classical genetics PMID:18069899
- PMS1: null, systematic mutation set PMID:21179023
- PNO1 (Pno1p): reduction of function, systematic mutation set PMID:23390603
- POB3: conditional, classical genetics, elevated temperature (32°C) PMID:10924459
- POL2 (DNA polymerase epsilon catalytic subunit): conditional, classical genetics, permissive temperature (30°C) PMID:12665575; reduction of function, systematic mutation set PMID:23390603
- POL3: conditional, systematic mutation set PMID:23390603
- POL30: reduction of function, classical genetics PMID:16782870; reduction of function, classical genetics PMID:23624835
- POL31 (DNA-directed DNA polymerase delta subunit POL31): conditional, classical genetics PMID:7567461
- POL32: null, systematic mutation set, moderate sensitivity PMID:14661025; null, systematic mutation set PMID:15239834; null, homozygous diploid, systematic mutation set, moderate growth defect PMID:16729036; 4 more
- POM34 (Pom34p): null, systematic mutation set PMID:21179023
- POP2 (CCR4-NOT core DEDD family RNase subunit POP2): null, systematic mutation set, moderate sensitivity PMID:14661025; null, systematic mutation set PMID:15239834; null, classical genetics PMID:16275785; 2 more
- POP6: reduction of function, systematic mutation set PMID:23390603
- POP7: reduction of function, systematic mutation set PMID:23390603
- POS5: null, systematic mutation set PMID:15239834
- PPN2: null, heterozygous diploid, systematic mutation set PMID:14718172
- PPZ1: null, systematic mutation set PMID:21179023; overexpression, systematic mutation set, exacerbates toxicity PMID:27693355
- PRE1: conditional, classical genetics, semi-permissive temperature (34°C) PMID:20174551
- PRE4: conditional, classical genetics, semi-permissive temperature (34°C) PMID:20174551
- PRE5: conditional, classical genetics, semi-permissive temperature (34°C) PMID:20174551
- PRE6: conditional, classical genetics, semi-permissive temperature (34°C) PMID:20174551
- PRE9: null, systematic mutation set, weak sensitivity PMID:14661025
- PRK1: overexpression, systematic mutation set, exacerbates toxicity PMID:27693355
- PRO2: null, systematic mutation set, moderate sensitivity PMID:14661025; null, systematic mutation set PMID:15239834; null, homozygous diploid, competitive growth PMID:16738548
- PRP2 (DEAH-box RNA-dependent ATPase PRP2): reduction of function, systematic mutation set PMID:23390603
- PRP21: null, heterozygous diploid, systematic mutation set PMID:14718172
- PRP39: reduction of function, systematic mutation set PMID:23390603
- PRP40: reduction of function, systematic mutation set PMID:23390603
- PRT1: overexpression, systematic mutation set, exacerbates toxicity PMID:27693355
- PSA1 (mannose-1-phosphate guanylyltransferase): reduction of function, systematic mutation set PMID:23390603
- PSE1: conditional, systematic mutation set PMID:23390603
- PSF3: reduction of function, classical genetics PMID:38773883
- PSH1: null, systematic mutation set PMID:21179023
- PSP2: null, systematic mutation set PMID:21179023
- PSY3: null, systematic mutation set PMID:21179023
- PTC1: null, systematic mutation set, weak sensitivity PMID:14661025; null, systematic mutation set PMID:15239834; null, homozygous diploid, systematic mutation set, moderate growth defect PMID:16729036; 2 more
- PTC6 (type 2C protein phosphatase PTC6): null, homozygous diploid, competitive growth PMID:16738548
- PTK2: overexpression, systematic mutation set, exacerbates toxicity PMID:27693355
- PUP2: conditional, classical genetics, semi-permissive temperature (34°C) PMID:20174551
- RAD1: null, systematic mutation set PMID:21179023
- RAD17: null, systematic mutation set, weak sensitivity PMID:14661025; null, systematic mutation set PMID:15239834
- RAD18 (E3 ubiquitin-protein ligase RAD18): null, classical genetics, hypersensitive PMID:11953321; null, systematic mutation set PMID:15239834; null, homozygous diploid, competitive growth PMID:16738548; 2 more
- RAD2 (ssDNA endodeoxyribonuclease RAD2): overexpression, classical genetics, increase in sensitivity to DNA damaging agents including HU PMID:28704715
- RAD24: null, classical genetics PMID:12912927; null, systematic mutation set, weak sensitivity PMID:14661025; null, systematic mutation set PMID:15239834
- RAD27: null, systematic mutation set PMID:21179023; overexpression, systematic mutation set PMID:27551064; overexpression, classical genetics, increase in sensitivity to DNA damaging agents including HU PMID:28704715
- RAD5: null, systematic mutation set, moderate sensitivity PMID:14661025; null, systematic mutation set PMID:15239834; null, homozygous diploid, systematic mutation set, moderate growth defect PMID:16729036; 4 more
- RAD50: null, systematic mutation set, strong sensitivity PMID:14661025; null, systematic mutation set PMID:15239834; null, classical genetics PMID:17158920; 3 more
- RAD51: null, systematic mutation set, strong sensitivity PMID:14661025; null, systematic mutation set PMID:15239834; null, classical genetics PMID:17158920; 3 more
- RAD52: null, systematic mutation set, strong sensitivity PMID:14661025; null, systematic mutation set PMID:15239834; null, classical genetics PMID:16024655; 6 more
- RAD53: reduction of function, classical genetics PMID:7926756; null, classical genetics PMID:24498054; reduction of function, classical genetics PMID:24815189
- RAD54: null, systematic mutation set, moderate sensitivity PMID:14661025; null, systematic mutation set PMID:15239834; null, homozygous diploid, systematic mutation set, strong growth defect PMID:16729036; 3 more
- RAD55: null, systematic mutation set, moderate sensitivity PMID:14661025; null, systematic mutation set PMID:15239834; null, homozygous diploid, systematic mutation set, moderate growth defect PMID:16729036; 8 more
- RAD57 (putative DNA-dependent ATPase RAD57): null, systematic mutation set, strong sensitivity PMID:14661025; null, systematic mutation set PMID:15239834; null, homozygous diploid, systematic mutation set, moderate growth defect PMID:16729036; 5 more
- RAD59 (Rad59p): null, systematic mutation set, strong sensitivity PMID:14661025; null, systematic mutation set PMID:15239834; null, homozygous diploid, competitive growth PMID:16738548; 3 more
- RAD6: null, systematic mutation set PMID:15239834; null, homozygous diploid, systematic mutation set, moderate growth defect PMID:16729036
- RAD9: null, systematic mutation set PMID:15239834
- RAP1: overexpression, systematic mutation set, exacerbates toxicity PMID:27693355
- RAS1: null, systematic mutation set PMID:21179023
- RAT1 (ssRNA exonuclease RAT1): conditional, classical genetics, semi-permissive temperature (30°C) PMID:19026778
- RBA50: reduction of function, systematic mutation set PMID:23390603
- RBK1 (putative ribokinase): null, homozygous diploid, competitive growth PMID:16738548
- RBS1: overexpression, systematic mutation set, exacerbates toxicity PMID:27693355
- RCL1: reduction of function, systematic mutation set PMID:23390603
- RCO1: null, systematic mutation set PMID:21179023
- RDH54: overexpression, systematic mutation set PMID:27551064
- RED1: null, classical genetics PMID:16467477
- REF2: null, systematic mutation set PMID:15239834
- REG1: null, homozygous diploid, competitive growth PMID:16738548
- RER1: null, systematic mutation set PMID:21179023
- RFA1: null, classical genetics PMID:16966380; overexpression, classical genetics PMID:18617996; conditional, systematic mutation set PMID:23390603; 1 more
- RFA2: reduction of function, classical genetics, modest phenotype PMID:19244309
- RFC1: overexpression, systematic mutation set PMID:27551064
- RFC2: conditional, classical genetics, permissive temperature (25°C) PMID:9671499; overexpression, classical genetics, independent colony formation or colony size reduced relative to wildtype PMID:10454593; reduction of function, classical genetics PMID:11549622
- RFC4: unspecified, classical genetics PMID:11340166; conditional, classical genetics, permissive temperature (30°C) PMID:11549622
- RFC5: reduction of function, systematic mutation set PMID:23390603
- RGA1: overexpression, systematic mutation set, exacerbates toxicity PMID:27693355
- RIB1 (GTP cyclohydrolase II): null, systematic mutation set PMID:15239834
- RIB5 (riboflavin synthase): reduction of function, systematic mutation set PMID:23390603
- RIB7: reduction of function, systematic mutation set PMID:23390603
- RIC1: null, systematic mutation set PMID:21179023
- RIM13: null, systematic mutation set PMID:21179023
- RIM20: null, systematic mutation set PMID:21179023
- RIM21: null, systematic mutation set PMID:21179023
- RIX7: reduction of function, systematic mutation set PMID:23390603
- RKM4 (ribosomal lysine N-methyltransferase): null, heterozygous diploid, systematic mutation set PMID:14718172
- RLF2: null, classical genetics PMID:16143623
- RLM1: overexpression, systematic mutation set PMID:27551064; overexpression, systematic mutation set, exacerbates toxicity PMID:27693355
- RMI1 (Rmi1p): null, systematic mutation set PMID:15239834; null, systematic mutation set PMID:21179023; conditional, classical genetics, elevated temperature (35°C) PMID:21343337
- RML2: null, systematic mutation set PMID:15239834
- RMP1: reduction of function, systematic mutation set PMID:23390603
- RNH201: null, systematic mutation set PMID:21179023
- RNR1: null, classical genetics PMID:17158920
- RNR2: null, heterozygous diploid, systematic mutation set PMID:14718172
- RNR4: null, classical genetics PMID:9315671; null, heterozygous diploid, systematic mutation set PMID:14718172; null, classical genetics PMID:17158920; 1 more
- RNT1: reduction of function, systematic mutation set PMID:23390603
- ROK1: reduction of function, systematic mutation set PMID:23390603
- ROX3: null, systematic mutation set, moderate sensitivity PMID:14661025; null, systematic mutation set PMID:15239834; null, homozygous diploid, systematic mutation set, moderate growth defect PMID:16729036; 1 more
- RPA14: null, systematic mutation set PMID:21179023
- RPA49 (DNA-directed RNA polymerase I subunit RPA49): null, systematic mutation set PMID:15239834; null, homozygous diploid, systematic mutation set, moderate growth defect PMID:16729036
- RPB3: repressible, classical genetics PMID:23267056
- RPB4: null, systematic mutation set PMID:15239834
- RPB9: null, systematic mutation set, moderate sensitivity PMID:14661025; null, systematic mutation set PMID:15239834; null, homozygous diploid, systematic mutation set, strong growth defect PMID:16729036
- RPD3 (histone deacetylase RPD3): null, classical genetics PMID:26218133
- RPH1: overexpression, systematic mutation set, exacerbates toxicity PMID:27693355
- RPL19A: overexpression, systematic mutation set PMID:27551064
- RPL19B: reduction of function, systematic mutation set PMID:34663920
- RPL1B: null, systematic mutation set PMID:15239834
- RPL20B: null, systematic mutation set PMID:15239834
- RPL27A: null, systematic mutation set, weak sensitivity PMID:14661025
- RPM2: reduction of function, systematic mutation set PMID:23390603
- RPN3: reduction of function, systematic mutation set PMID:23390603
- RPN4: null, systematic mutation set PMID:21179023
- RPN5: conditional, classical genetics, semi-permissive temperature (32°C) PMID:20174551
- RPN6: conditional, classical genetics, semi-permissive temperature (34°C) PMID:20174551
- RPR2: reduction of function, systematic mutation set PMID:23390603
- RPT3: reduction of function, systematic mutation set PMID:23390603
- RRM3: null, classical genetics, modestly sensitive PMID:18757937
- RRN11 (Rrn11p): reduction of function, systematic mutation set PMID:23390603
- RRN3: overexpression, systematic mutation set, exacerbates toxicity PMID:27693355
- RRN6: reduction of function, systematic mutation set PMID:23390603
- RRP12: conditional, classical genetics, permissive temperature (25°C) PMID:21482668
- RRP4: reduction of function, classical genetics PMID:36861343
- RRP6: null, systematic mutation set PMID:21179023
- RSA3: null, systematic mutation set PMID:21179023
- RSC2 (Rsc2p): null, systematic mutation set PMID:15239834
- RSC3: reduction of function, systematic mutation set PMID:23390603; overexpression, systematic mutation set, exacerbates toxicity PMID:27693355
- RSC58: reduction of function, systematic mutation set PMID:23390603
- RSC8: null, heterozygous diploid, systematic mutation set PMID:14718172
- RSP5: conditional, classical genetics, semi-permissive temperature (34°C) PMID:17951556; overexpression, systematic mutation set, exacerbates toxicity PMID:27693355
- RTF1: null, classical genetics PMID:12395202; null, systematic mutation set, weak sensitivity PMID:14661025
- RTG1: null, systematic mutation set PMID:15239834; null, classical genetics PMID:17606896; null, systematic mutation set PMID:35239666
- RTG2: null, systematic mutation set PMID:15239834; null, classical genetics PMID:17606896
- RTG3: null, systematic mutation set PMID:15239834; null, classical genetics PMID:17606896
- RTT101: null, systematic mutation set, weak sensitivity PMID:14661025; null, systematic mutation set PMID:15239834; null, classical genetics PMID:18069899; 1 more
- RTT103: null, systematic mutation set PMID:21179023
- RTT105 (Rtt105p): null, classical genetics PMID:30065069
- RTT107 (Rtt107p): null, systematic mutation set, weak sensitivity PMID:14661025; null, systematic mutation set PMID:15239834; null, homozygous diploid, systematic mutation set, moderate growth defect PMID:16729036; 2 more
- RTT109: null, systematic mutation set, strong sensitivity PMID:14661025; null, systematic mutation set PMID:15239834; null, classical genetics PMID:18036332; 3 more
